microRNA set: interferon-gamma secretion
Species: Homo sapiens
Database: miEAA, miRPathDB GO Biological process mature

microRNAs (1):
hsa-miR-125b-5p
